Esotropia
Homo sapiens, Enrichr library Rare Diseases AutoRIF ARCHS4 Predictions

Set type: genes associated with a disease
Resource: https://amp.pharm.mssm.edu/geneshot/

Genes (200):
ABL1, ACADVL, ACAP3, AGAP3, AGT, AKT1S1, ALDH4A1, AMBP, ANKRD52, AP3D1, APP, ARFGAP1, ARHGAP35, ARHGEF10L, ARHGEF11, ARHGEF17, ARHGEF25, ATG9A, ATN1, ATRN, ATXN2L, B4GALNT4, BAG6, BCAR1, BCL2L2,
BOK, BTBD2, C2orf72, C4A, CAMTA2, CARM1, CD81, CDC42BPB, CDC42EP1, CDK16, CEP170B, CHPF, CHRD, CIC, CLIP2, CLPTM1, CLSTN3, COL18A1, COL27A1, CRAT, CTIF, DAB2IP, DAG1, DAPK3, DCTN1,
DNAJB2, DOCK6, DVL1, DVL3, ENTPD6, EPN1, ERF, F2, FAM168A, FBXL19, FBXO31, FKBP10, GAA, GDI1, GGT7, GNL1, GPC1, GPT2, GRINA, H6PD, HDLBP, HS6ST1, IGSF8, INF2, INTS1,
ITIH3, KIF1C, KLC2, LAMB2, LRP1, LRP3, LRP5, LSS, LTBP3, LZTR1, LZTS2, MAN1B1, MAN2C1, MAP3K10, MAP4, MAPK8IP3, MAST2, MCF2L, MEGF8, MGRN1, MICAL3, MINK1, MLLT1, MLXIPL, MMP15,
MOGS, MST1, MTCL2, MTSS2, MXRA7, NAGLU, NCKAP5L, NCOR2, NDST1, NFE2L1, NFIC, NID1, NISCH, NLGN2, NOMO1, NOMO2, NPIPA1, NRBP2, NUCB1, OBSL1, PACS2, PC, PCYT2, PHLDB1, PHRF1,
PIK3R2, PIP5K1C, PKD1, PKD1P1, PLCG1, PLEKHM2, PLOD1, PLXNA1, PLXNB1, PLXNB2, POR, PPFIA3, PPP1R12C, PPP2R5B, PPP6R2, PRKACA, PROC, PRR12, PRRC2B, PTMS, PTOV1, PTPN23, PTPRM, PTPRS, RAB11B,
RAB11FIP3, RAB11FIP5, RP11-958N24.1, RRBP1, RUSC2, RUSF1, SBF1, SCAF1, SCRIB, SDF4, SELENON, SEMA4G, SERPIND1, SERPINF1, SERPINF2, SGSM2, SH3PXD2A, SHC2, SIN3B, SLC12A4, SLC25A23, SLC39A7, SLC4A2, SNRNP70, SORBS3,
SORT1, SPTAN1, SREBF2, STK25, STRN4, SYNPO, TAOK2, TBC1D16, TBC1D9B, TEF, TMEM184B, TMEM259, TMEM63B, TNS2, TOLLIP, TOM1L2, TP53INP2, TSPAN9, TTYH3, ULK1, ZBTB47, ZC3H7B, ZNF358, ZNF865, ZSWIM8
